Organism: Macaca mulatta
Source: Gene Ontology annotations
Aspect: biological process
Evidence codes: IEA electronic annotation

Genes annotated directly (2):
- SLC35E3 (solute carrier family 35 member E3): involved in, IEA
- SLC25A17 (solute carrier family 25 member 17): involved in, IEA

Further genes annotated to more specific terms (69):
SLC37A2 SLC25A25 SLC15A4 ABCC6 SLC25A41 SLC35D2 LBP SLC35D1 SLC35B4 ABCC4 ANKH SLC28A1 SLC29A4 SPNS1 SLC35C1 ABCG1 SLC28A3 PLEKHA8 LRRC8B SLC28A2 SLC25A4 SLC37A1 SLC15A3 SLC35H1 SLC17A9
SLC35A2 MFSD2A CALHM1 SCARB1 SLC37A4 LRRC8E SLC35A1 PSAP SLC25A43 SLC35A3 SLC35B3 SLC19A1 LOC114669760 PANX1 LRRC8C CALHM3 SLC35D3 RFT1 SLC29A3 LOC719811 SLC35D4 SLC25A24 ABCC5 SLC35A5 SLC25A42
RALBP1 ARF1 SLC35A4 HSP90AB1 SLC25A31 SLC5A2 SLC29A1 LRRC8A VLDLR SLC29A2 SLC25A5 CLN3 SLC46A2 LOC695041 CALHM2 SLC5A1 SLC25A23 PLTP SLC35B2

GO term: carbohydrate derivative transport
The directed movement of a carbohydrate derivative into, out of or within a cell, or between cells, by means of some agent such as a transporter or pore.
Identifier: GO:1901264
Parent terms: is a transport
Child terms with annotated genes: hexose phosphate transport (4); nucleotide-sugar transmembrane transport (12); peptidoglycan transport (2); nucleoside transport (8); purine ribonucleotide transport (29); lipopolysaccharide transport (2); glycoprotein transport (2); glycolipid transport (6); lysophospholipid transport (2); glycoside transport (3)
